Organism: Candida dubliniensis CD36
Source: Gene Ontology annotations
Aspect: cellular component
Evidence codes: IEA electronic annotation

Genes annotated directly: located in, IEA (5):
CDC28, CDC5, CLB2, CLB4, IPL1

Further genes annotated to more specific terms (4):
YPT31, KAR3, CD36_12670, SEC8

GO term: meiotic spindle
A spindle that forms as part of meiosis. Several proteins, such as budding yeast Spo21p, fission yeast Spo2 and Spo13, and C. elegans mei-1, localize specifically to the meiotic spindle and are absent from the mitotic spindle.
Identifier: GO:0072687
Parent terms: is a spindle
Child terms with annotated genes: meiotic spindle pole (5); meiotic spindle midzone (1)
